Organism: Homo sapiens
Source: GTRD 20.06 (part 3 of 8)
Method: at least one ChIP-seq meta-cluster of the factor in the promoter, -1000 to +100 bp from the transcription start site

Bound genes, continued:
ENSG00000213461, ENSG00000213530, ENSG00000213536, ENSG00000213543, ENSG00000213549, ENSG00000213560, ENSG00000213587, ENSG00000213605, ENSG00000213650, ENSG00000213701, ENSG00000213721, ENSG00000213730, ENSG00000213735, ENSG00000213755, ENSG00000213783, ENSG00000213786, ENSG00000213866, ENSG00000213956, ENSG00000213962, ENSG00000213964, ENSG00000213999, ENSG00000214051, ENSG00000214067, ENSG00000214106, ENSG00000214178,
ENSG00000214190, ENSG00000214192, ENSG00000214204, ENSG00000214266, ENSG00000214269, ENSG00000214273, ENSG00000214281, ENSG00000214289, ENSG00000214297, ENSG00000214301, ENSG00000214330, ENSG00000214347, ENSG00000214369, ENSG00000214380, ENSG00000214429, ENSG00000214433, ENSG00000214439, ENSG00000214455, ENSG00000214534, ENSG00000214559, ENSG00000214560, ENSG00000214578, ENSG00000214695, ENSG00000214743, ENSG00000214772,
ENSG00000214776, ENSG00000214796, ENSG00000214826, ENSG00000214890, ENSG00000214900, ENSG00000214999, ENSG00000215049, ENSG00000215067, ENSG00000215086, ENSG00000215124, ENSG00000215154, ENSG00000215156, ENSG00000215158, ENSG00000215184, ENSG00000215198, ENSG00000215223, ENSG00000215237, ENSG00000215297, ENSG00000215311, ENSG00000215317, ENSG00000215369, ENSG00000215440, ENSG00000215447, ENSG00000215464, ENSG00000215483,
ENSG00000215486, ENSG00000215515, ENSG00000215546, ENSG00000215586, ENSG00000215720, ENSG00000215838, ENSG00000215864, ENSG00000215873, ENSG00000215878, ENSG00000215905, ENSG00000216360, ENSG00000216439, ENSG00000216475, ENSG00000216523, ENSG00000216657, ENSG00000216740, ENSG00000216775, ENSG00000216809, ENSG00000216813, ENSG00000217027, ENSG00000217331, ENSG00000217372, ENSG00000217416, ENSG00000217447, ENSG00000217488,
ENSG00000217539, ENSG00000217643, ENSG00000217801, ENSG00000217805, ENSG00000217825, ENSG00000218175, ENSG00000218283, ENSG00000218300, ENSG00000218313, ENSG00000218350, ENSG00000218418, ENSG00000218428, ENSG00000218502, ENSG00000218586, ENSG00000218596, ENSG00000218672, ENSG00000218748, ENSG00000218757, ENSG00000218803, ENSG00000219085, ENSG00000219095, ENSG00000219159, ENSG00000219201, ENSG00000219368, ENSG00000219392,
ENSG00000219433, ENSG00000219529, ENSG00000219682, ENSG00000219758, ENSG00000219790, ENSG00000220157, ENSG00000220343, ENSG00000220804, ENSG00000220949, ENSG00000221031, ENSG00000221042, ENSG00000221184, ENSG00000221406, ENSG00000221514, ENSG00000221562, ENSG00000221753, ENSG00000221879, ENSG00000221990, ENSG00000222439, ENSG00000222460, ENSG00000222496, ENSG00000222604, ENSG00000222744, ENSG00000223117, ENSG00000223375,
ENSG00000223396, ENSG00000223401, ENSG00000223436, ENSG00000223473, ENSG00000223475, ENSG00000223476, ENSG00000223478, ENSG00000223485, ENSG00000223495, ENSG00000223505, ENSG00000223508, ENSG00000223528, ENSG00000223539, ENSG00000223565, ENSG00000223595, ENSG00000223599, ENSG00000223617, ENSG00000223621, ENSG00000223631, ENSG00000223635, ENSG00000223650, ENSG00000223653, ENSG00000223669, ENSG00000223691, ENSG00000223725,
ENSG00000223734, ENSG00000223745, ENSG00000223751, ENSG00000223768, ENSG00000223787, ENSG00000223791, ENSG00000223797, ENSG00000223799, ENSG00000223803, ENSG00000223812, ENSG00000223825, ENSG00000223841, ENSG00000223864, ENSG00000223867, ENSG00000223873, ENSG00000223890, ENSG00000223896, ENSG00000223908, ENSG00000223935, ENSG00000223951, ENSG00000223976, ENSG00000223982, ENSG00000223984, ENSG00000224007, ENSG00000224014,
ENSG00000224032, ENSG00000224040, ENSG00000224043, ENSG00000224078, ENSG00000224080, ENSG00000224086, ENSG00000224093, ENSG00000224117, ENSG00000224121, ENSG00000224157, ENSG00000224185, ENSG00000224238, ENSG00000224273, ENSG00000224311, ENSG00000224324, ENSG00000224331, ENSG00000224334, ENSG00000224337, ENSG00000224358, ENSG00000224361, ENSG00000224400, ENSG00000224411, ENSG00000224412, ENSG00000224415, ENSG00000224418,
ENSG00000224441, ENSG00000224448, ENSG00000224460, ENSG00000224463, ENSG00000224467, ENSG00000224471, ENSG00000224479, ENSG00000224490, ENSG00000224505, ENSG00000224510, ENSG00000224543, ENSG00000224555, ENSG00000224570, ENSG00000224579, ENSG00000224584, ENSG00000224585, ENSG00000224611, ENSG00000224614, ENSG00000224629, ENSG00000224647, ENSG00000224671, ENSG00000224680, ENSG00000224689, ENSG00000224700, ENSG00000224727,
ENSG00000224761, ENSG00000224806, ENSG00000224807, ENSG00000224836, ENSG00000224839, ENSG00000224851, ENSG00000224897, ENSG00000224943, ENSG00000224948, ENSG00000224962, ENSG00000225014, ENSG00000225022, ENSG00000225027, ENSG00000225046, ENSG00000225078, ENSG00000225098, ENSG00000225118, ENSG00000225122, ENSG00000225138, ENSG00000225165, ENSG00000225169, ENSG00000225170, ENSG00000225205, ENSG00000225240, ENSG00000225297,
ENSG00000225336, ENSG00000225358, ENSG00000225369, ENSG00000225398, ENSG00000225401, ENSG00000225415, ENSG00000225422, ENSG00000225446, ENSG00000225447, ENSG00000225473, ENSG00000225505, ENSG00000225506, ENSG00000225507, ENSG00000225558, ENSG00000225650, ENSG00000225652, ENSG00000225672, ENSG00000225675, ENSG00000225681, ENSG00000225693, ENSG00000225695, ENSG00000225701, ENSG00000225720, ENSG00000225726, ENSG00000225727,
ENSG00000225739, ENSG00000225760, ENSG00000225770, ENSG00000225795, ENSG00000225806, ENSG00000225808, ENSG00000225832, ENSG00000225850, ENSG00000225871, ENSG00000225880, ENSG00000225885, ENSG00000225900, ENSG00000225914, ENSG00000225920, ENSG00000225928, ENSG00000225947, ENSG00000225976, ENSG00000225979, ENSG00000225981, ENSG00000226036, ENSG00000226055, ENSG00000226056, ENSG00000226068, ENSG00000226072, ENSG00000226074,
ENSG00000226085, ENSG00000226158, ENSG00000226183, ENSG00000226196, ENSG00000226200, ENSG00000226253, ENSG00000226263, ENSG00000226273, ENSG00000226284, ENSG00000226314, ENSG00000226324, ENSG00000226338, ENSG00000226340, ENSG00000226364, ENSG00000226386, ENSG00000226394, ENSG00000226410, ENSG00000226419, ENSG00000226435, ENSG00000226440, ENSG00000226441, ENSG00000226465, ENSG00000226519, ENSG00000226522, ENSG00000226523,
ENSG00000226557, ENSG00000226558, ENSG00000226570, ENSG00000226577, ENSG00000226604, ENSG00000226636, ENSG00000226644, ENSG00000226658, ENSG00000226670, ENSG00000226695, ENSG00000226745, ENSG00000226747, ENSG00000226755, ENSG00000226756, ENSG00000226766, ENSG00000226779, ENSG00000226801, ENSG00000226803, ENSG00000226819, ENSG00000226822, ENSG00000226840, ENSG00000226853, ENSG00000226859, ENSG00000226864, ENSG00000226881,
ENSG00000226933, ENSG00000226962, ENSG00000226968, ENSG00000226970, ENSG00000226977, ENSG00000226981, ENSG00000226999, ENSG00000227004, ENSG00000227018, ENSG00000227028, ENSG00000227036, ENSG00000227072, ENSG00000227073, ENSG00000227087, ENSG00000227110, ENSG00000227135, ENSG00000227163, ENSG00000227175, ENSG00000227176, ENSG00000227179, ENSG00000227195, ENSG00000227205, ENSG00000227212, ENSG00000227241, ENSG00000227245,
ENSG00000227248, ENSG00000227257, ENSG00000227261, ENSG00000227358, ENSG00000227370, ENSG00000227371, ENSG00000227376, ENSG00000227398, ENSG00000227440, ENSG00000227465, ENSG00000227482, ENSG00000227492, ENSG00000227495, ENSG00000227537, ENSG00000227540, ENSG00000227543, ENSG00000227556, ENSG00000227616, ENSG00000227671, ENSG00000227685, ENSG00000227702, ENSG00000227728, ENSG00000227766, ENSG00000227775, ENSG00000227790,
ENSG00000227836, ENSG00000227887, ENSG00000227905, ENSG00000227945, ENSG00000227946, ENSG00000227959, ENSG00000227962, ENSG00000227968, ENSG00000227971, ENSG00000227973, ENSG00000228007, ENSG00000228015, ENSG00000228040, ENSG00000228043, ENSG00000228044, ENSG00000228050, ENSG00000228055, ENSG00000228065, ENSG00000228076, ENSG00000228144, ENSG00000228175, ENSG00000228242, ENSG00000228252, ENSG00000228262, ENSG00000228265,
ENSG00000228274, ENSG00000228283, ENSG00000228292, ENSG00000228293, ENSG00000228322, ENSG00000228323, ENSG00000228327, ENSG00000228350, ENSG00000228380, ENSG00000228393, ENSG00000228398, ENSG00000228404, ENSG00000228432, ENSG00000228446, ENSG00000228481, ENSG00000228485, ENSG00000228499, ENSG00000228502, ENSG00000228512, ENSG00000228525, ENSG00000228551, ENSG00000228611, ENSG00000228624, ENSG00000228638, ENSG00000228663,
ENSG00000228702, ENSG00000228737, ENSG00000228782, ENSG00000228798, ENSG00000228801, ENSG00000228814, ENSG00000228816, ENSG00000228848, ENSG00000228872, ENSG00000228917, ENSG00000228952, ENSG00000228953, ENSG00000228956, ENSG00000228963, ENSG00000228976, ENSG00000229013, ENSG00000229016, ENSG00000229020, ENSG00000229023, ENSG00000229036, ENSG00000229046, ENSG00000229048, ENSG00000229052, ENSG00000229083, ENSG00000229087,
ENSG00000229093, ENSG00000229097, ENSG00000229107, ENSG00000229115, ENSG00000229131, ENSG00000229143, ENSG00000229152, ENSG00000229182, ENSG00000229186, ENSG00000229204, ENSG00000229211, ENSG00000229217, ENSG00000229226, ENSG00000229273, ENSG00000229288, ENSG00000229299, ENSG00000229325, ENSG00000229334, ENSG00000229357, ENSG00000229388, ENSG00000229440, ENSG00000229468, ENSG00000229473, ENSG00000229530, ENSG00000229539,
ENSG00000229546, ENSG00000229567, ENSG00000229582, ENSG00000229590, ENSG00000229647, ENSG00000229658, ENSG00000229666, ENSG00000229668, ENSG00000229672, ENSG00000229694, ENSG00000229704, ENSG00000229715, ENSG00000229716, ENSG00000229723, ENSG00000229744, ENSG00000229766, ENSG00000229788, ENSG00000229815, ENSG00000229831, ENSG00000229858, ENSG00000229886, ENSG00000229918, ENSG00000229922, ENSG00000229931, ENSG00000229944,
ENSG00000229947, ENSG00000229948, ENSG00000229970, ENSG00000229992, ENSG00000230021, ENSG00000230022, ENSG00000230046, ENSG00000230067, ENSG00000230084, ENSG00000230124, ENSG00000230140, ENSG00000230147, ENSG00000230154, ENSG00000230165, ENSG00000230185, ENSG00000230243, ENSG00000230258, ENSG00000230267, ENSG00000230280, ENSG00000230289, ENSG00000230310, ENSG00000230320, ENSG00000230337, ENSG00000230339, ENSG00000230373,
ENSG00000230415, ENSG00000230450, ENSG00000230477, ENSG00000230515, ENSG00000230521, ENSG00000230525, ENSG00000230530, ENSG00000230535, ENSG00000230555, ENSG00000230570, ENSG00000230593, ENSG00000230614, ENSG00000230630, ENSG00000230641, ENSG00000230673, ENSG00000230682, ENSG00000230695, ENSG00000230718, ENSG00000230731, ENSG00000230739, ENSG00000230750, ENSG00000230769, ENSG00000230789, ENSG00000230832, ENSG00000230882,
ENSG00000230886, ENSG00000230911, ENSG00000230914, ENSG00000230929, ENSG00000230946, ENSG00000230964, ENSG00000230980, ENSG00000230990, ENSG00000230993, ENSG00000231020, ENSG00000231079, ENSG00000231082, ENSG00000231084, ENSG00000231095, ENSG00000231154, ENSG00000231160, ENSG00000231169, ENSG00000231170, ENSG00000231188, ENSG00000231234, ENSG00000231245, ENSG00000231294, ENSG00000231304, ENSG00000231328, ENSG00000231334,
ENSG00000231366, ENSG00000231395, ENSG00000231397, ENSG00000231398, ENSG00000231404, ENSG00000231409, ENSG00000231441, ENSG00000231470, ENSG00000231480, ENSG00000231516, ENSG00000231525, ENSG00000231547, ENSG00000231569, ENSG00000231579, ENSG00000231588, ENSG00000231612, ENSG00000231622, ENSG00000231653, ENSG00000231665, ENSG00000231675, ENSG00000231697, ENSG00000231707, ENSG00000231726, ENSG00000231747, ENSG00000231770,
ENSG00000231793, ENSG00000231802, ENSG00000231822, ENSG00000231840, ENSG00000231856, ENSG00000231881, ENSG00000231888, ENSG00000231923, ENSG00000231942, ENSG00000231961, ENSG00000231991, ENSG00000232015, ENSG00000232022, ENSG00000232032, ENSG00000232046, ENSG00000232065, ENSG00000232098, ENSG00000232101, ENSG00000232104, ENSG00000232117, ENSG00000232144, ENSG00000232167, ENSG00000232185, ENSG00000232228, ENSG00000232241,
ENSG00000232260, ENSG00000232273, ENSG00000232281, ENSG00000232298, ENSG00000232305, ENSG00000232320, ENSG00000232342, ENSG00000232355, ENSG00000232406, ENSG00000232407, ENSG00000232409, ENSG00000232437, ENSG00000232445, ENSG00000232454, ENSG00000232455, ENSG00000232457, ENSG00000232467, ENSG00000232486, ENSG00000232487, ENSG00000232491, ENSG00000232493, ENSG00000232504, ENSG00000232518, ENSG00000232542, ENSG00000232546,
ENSG00000232559, ENSG00000232568, ENSG00000232608, ENSG00000232610, ENSG00000232627, ENSG00000232633, ENSG00000232646, ENSG00000232668, ENSG00000232687, ENSG00000232696, ENSG00000232701, ENSG00000232713, ENSG00000232736, ENSG00000232739, ENSG00000232742, ENSG00000232750, ENSG00000232756, ENSG00000232783, ENSG00000232815, ENSG00000232824, ENSG00000232848, ENSG00000232875, ENSG00000232882, ENSG00000232887, ENSG00000232889,
ENSG00000232894, ENSG00000232908, ENSG00000232912, ENSG00000232915, ENSG00000232916, ENSG00000232920, ENSG00000232944, ENSG00000232963, ENSG00000232970, ENSG00000232983, ENSG00000233008, ENSG00000233010, ENSG00000233020, ENSG00000233021, ENSG00000233025, ENSG00000233044, ENSG00000233045, ENSG00000233058, ENSG00000233090, ENSG00000233098, ENSG00000233108, ENSG00000233117, ENSG00000233124, ENSG00000233129, ENSG00000233203,
ENSG00000233246, ENSG00000233255, ENSG00000233259, ENSG00000233263, ENSG00000233264, ENSG00000233275, ENSG00000233333, ENSG00000233349, ENSG00000233359, ENSG00000233383, ENSG00000233396, ENSG00000233402, ENSG00000233438, ENSG00000233473, ENSG00000233509, ENSG00000233511, ENSG00000233514, ENSG00000233528, ENSG00000233547, ENSG00000233551, ENSG00000233581, ENSG00000233588, ENSG00000233613, ENSG00000233644, ENSG00000233648,
ENSG00000233672, ENSG00000233691, ENSG00000233695, ENSG00000233711, ENSG00000233713, ENSG00000233716, ENSG00000233730, ENSG00000233733, ENSG00000233747, ENSG00000233766, ENSG00000233797, ENSG00000233806, ENSG00000233820, ENSG00000233825, ENSG00000233848, ENSG00000233858, ENSG00000233868, ENSG00000233871, ENSG00000233877, ENSG00000233885, ENSG00000233891, ENSG00000233908, ENSG00000233928, ENSG00000233933, ENSG00000233934,
ENSG00000233937, ENSG00000233943, ENSG00000233963, ENSG00000233966, ENSG00000233974, ENSG00000233979, ENSG00000233999, ENSG00000234008, ENSG00000234017, ENSG00000234025, ENSG00000234076, ENSG00000234108, ENSG00000234122, ENSG00000234136, ENSG00000234175, ENSG00000234189, ENSG00000234193, ENSG00000234206, ENSG00000234233, ENSG00000234262, ENSG00000234272, ENSG00000234279, ENSG00000234281, ENSG00000234283, ENSG00000234297,
ENSG00000234311, ENSG00000234336, ENSG00000234350, ENSG00000234352, ENSG00000234360, ENSG00000234373, ENSG00000234382, ENSG00000234445, ENSG00000234477, ENSG00000234491, ENSG00000234494, ENSG00000234496, ENSG00000234502, ENSG00000234509, ENSG00000234513, ENSG00000234515, ENSG00000234534, ENSG00000234562, ENSG00000234567, ENSG00000234569, ENSG00000234590, ENSG00000234624, ENSG00000234636, ENSG00000234645, ENSG00000234663,
ENSG00000234664, ENSG00000234680, ENSG00000234683, ENSG00000234688, ENSG00000234695, ENSG00000234703, ENSG00000234709, ENSG00000234717, ENSG00000234758, ENSG00000234767, ENSG00000234771, ENSG00000234772, ENSG00000234784, ENSG00000234811, ENSG00000234816, ENSG00000234832, ENSG00000234838, ENSG00000234877, ENSG00000234896, ENSG00000234911, ENSG00000234925, ENSG00000234927, ENSG00000234946, ENSG00000234961, ENSG00000234983,
ENSG00000234999, ENSG00000235013, ENSG00000235028, ENSG00000235042, ENSG00000235058, ENSG00000235060, ENSG00000235072, ENSG00000235082, ENSG00000235102, ENSG00000235108, ENSG00000235121, ENSG00000235129, ENSG00000235159, ENSG00000235214, ENSG00000235238, ENSG00000235240, ENSG00000235286, ENSG00000235289, ENSG00000235298, ENSG00000235339, ENSG00000235347, ENSG00000235354, ENSG00000235363, ENSG00000235369, ENSG00000235408,
ENSG00000235411, ENSG00000235420, ENSG00000235432, ENSG00000235449, ENSG00000235489, ENSG00000235500, ENSG00000235501, ENSG00000235512, ENSG00000235522, ENSG00000235554, ENSG00000235616, ENSG00000235617, ENSG00000235619, ENSG00000235635, ENSG00000235677, ENSG00000235689, ENSG00000235695, ENSG00000235698, ENSG00000235748, ENSG00000235756, ENSG00000235763, ENSG00000235775, ENSG00000235787, ENSG00000235804, ENSG00000235808,
ENSG00000235811, ENSG00000235816, ENSG00000235818, ENSG00000235848, ENSG00000235857, ENSG00000235859, ENSG00000235911, ENSG00000235944, ENSG00000235945, ENSG00000235957, ENSG00000235993, ENSG00000235994, ENSG00000236012, ENSG00000236015, ENSG00000236017, ENSG00000236018, ENSG00000236021, ENSG00000236030, ENSG00000236085, ENSG00000236086, ENSG00000236107, ENSG00000236121, ENSG00000236153, ENSG00000236156, ENSG00000236176,
ENSG00000236180, ENSG00000236200, ENSG00000236216, ENSG00000236248, ENSG00000236255, ENSG00000236269, ENSG00000236277, ENSG00000236281, ENSG00000236307, ENSG00000236318, ENSG00000236333, ENSG00000236337, ENSG00000236352, ENSG00000236375, ENSG00000236380, ENSG00000236405, ENSG00000236409, ENSG00000236430, ENSG00000236440, ENSG00000236478, ENSG00000236480, ENSG00000236504, ENSG00000236514, ENSG00000236519, ENSG00000236527,
ENSG00000236542, ENSG00000236580, ENSG00000236591, ENSG00000236606, ENSG00000236612, ENSG00000236643, ENSG00000236677, ENSG00000236686, ENSG00000236698, ENSG00000236703, ENSG00000236711, ENSG00000236741, ENSG00000236790, ENSG00000236818, ENSG00000236850, ENSG00000236857, ENSG00000236890, ENSG00000236900, ENSG00000236939, ENSG00000236940, ENSG00000236953, ENSG00000237053, ENSG00000237054, ENSG00000237057, ENSG00000237090,
ENSG00000237092, ENSG00000237099, ENSG00000237130, ENSG00000237137, ENSG00000237158, ENSG00000237166, ENSG00000237206, ENSG00000237249, ENSG00000237259, ENSG00000237263, ENSG00000237298, ENSG00000237308, ENSG00000237317, ENSG00000237347, ENSG00000237349, ENSG00000237352, ENSG00000237373, ENSG00000237382, ENSG00000237436, ENSG00000237438, ENSG00000237451, ENSG00000237456, ENSG00000237499, ENSG00000237522, ENSG00000237525,
ENSG00000237530, ENSG00000237552, ENSG00000237580, ENSG00000237586, ENSG00000237637, ENSG00000237645, ENSG00000237653, ENSG00000237663, ENSG00000237672, ENSG00000237676, ENSG00000237691, ENSG00000237704, ENSG00000237705, ENSG00000237719, ENSG00000237753, ENSG00000237758, ENSG00000237786, ENSG00000237797, ENSG00000237821, ENSG00000237833, ENSG00000237848, ENSG00000237849, ENSG00000237854, ENSG00000237861, ENSG00000237864,
ENSG00000237876, ENSG00000237879, ENSG00000237892, ENSG00000237936, ENSG00000237945, ENSG00000237953, ENSG00000237956, ENSG00000237977, ENSG00000237978, ENSG00000237990, ENSG00000238008, ENSG00000238013, ENSG00000238018, ENSG00000238029, ENSG00000238041, ENSG00000238042, ENSG00000238045, ENSG00000238055, ENSG00000238058, ENSG00000238110, ENSG00000238132, ENSG00000238141, ENSG00000238221, ENSG00000238251, ENSG00000238257,
ENSG00000238259, ENSG00000238279, ENSG00000238290, ENSG00000238324, ENSG00000238755, ENSG00000239203, ENSG00000239207, ENSG00000239227, ENSG00000239254, ENSG00000239265, ENSG00000239280, ENSG00000239332, ENSG00000239351, ENSG00000239408, ENSG00000239445, ENSG00000239455, ENSG00000239500, ENSG00000239503, ENSG00000239523, ENSG00000239527, ENSG00000239559, ENSG00000239569, ENSG00000239602, ENSG00000239614, ENSG00000239641,
ENSG00000239706, ENSG00000239793, ENSG00000239804, ENSG00000239831, ENSG00000239873, ENSG00000239926, ENSG00000239941, ENSG00000239969, ENSG00000239978, ENSG00000239985, ENSG00000239995, ENSG00000240033, ENSG00000240048, ENSG00000240050, ENSG00000240108, ENSG00000240132, ENSG00000240163, ENSG00000240244, ENSG00000240271, ENSG00000240291, ENSG00000240338, ENSG00000240375, ENSG00000240416, ENSG00000240427, ENSG00000240435,
ENSG00000240459, ENSG00000240477, ENSG00000240489, ENSG00000240520, ENSG00000240535, ENSG00000240579, ENSG00000240666, ENSG00000240667, ENSG00000240677, ENSG00000240695, ENSG00000240755, ENSG00000240759, ENSG00000240761, ENSG00000240766, ENSG00000240774, ENSG00000240790, ENSG00000240793, ENSG00000240868, ENSG00000240869, ENSG00000240875, ENSG00000241035, ENSG00000241095, ENSG00000241112, ENSG00000241146, ENSG00000241162,
ENSG00000241211, ENSG00000241257, ENSG00000241295, ENSG00000241318, ENSG00000241350, ENSG00000241362, ENSG00000241385, ENSG00000241411, ENSG00000241438, ENSG00000241456, ENSG00000241462, ENSG00000241493, ENSG00000241526, ENSG00000241529, ENSG00000241532, ENSG00000241535, ENSG00000241592, ENSG00000241622, ENSG00000241690, ENSG00000241723, ENSG00000241738, ENSG00000241754, ENSG00000241879, ENSG00000241907, ENSG00000241946,
ENSG00000241947, ENSG00000241965, ENSG00000241990, ENSG00000241991, ENSG00000241993, ENSG00000242073, ENSG00000242094, ENSG00000242097, ENSG00000242147, ENSG00000242150, ENSG00000242151, ENSG00000242154, ENSG00000242176, ENSG00000242198, ENSG00000242242, ENSG00000242272, ENSG00000242326, ENSG00000242337, ENSG00000242366, ENSG00000242390, ENSG00000242440, ENSG00000242488, ENSG00000242529, ENSG00000242531, ENSG00000242537,
ENSG00000242573, ENSG00000242588, ENSG00000242598, ENSG00000242602, ENSG00000242634, ENSG00000242683, ENSG00000242686, ENSG00000242687, ENSG00000242703, ENSG00000242736, ENSG00000242737, ENSG00000242756, ENSG00000242759, ENSG00000242770, ENSG00000242791, ENSG00000242908, ENSG00000242915, ENSG00000242948, ENSG00000242951, ENSG00000242970, ENSG00000242992, ENSG00000243024, ENSG00000243038, ENSG00000243094, ENSG00000243116,
ENSG00000243193, ENSG00000243243, ENSG00000243300, ENSG00000243302, ENSG00000243304, ENSG00000243352, ENSG00000243368, ENSG00000243404, ENSG00000243423, ENSG00000243453, ENSG00000243501, ENSG00000243518, ENSG00000243620, ENSG00000243635, ENSG00000243675, ENSG00000243686, ENSG00000243696, ENSG00000243721, ENSG00000243744, ENSG00000243766, ENSG00000243792, ENSG00000243832, ENSG00000243939, ENSG00000243974, ENSG00000243995,
ENSG00000244036, ENSG00000244062, ENSG00000244076, ENSG00000244124, ENSG00000244153, ENSG00000244159, ENSG00000244193, ENSG00000244199, ENSG00000244230, ENSG00000244239, ENSG00000244283, ENSG00000244286, ENSG00000244295, ENSG00000244300, ENSG00000244301, ENSG00000244346, ENSG00000244358, ENSG00000244361, ENSG00000244490, ENSG00000244513, ENSG00000244541, ENSG00000244556, ENSG00000244560, ENSG00000244571, ENSG00000244573,
ENSG00000244604, ENSG00000244619, ENSG00000244627, ENSG00000244642, ENSG00000244649, ENSG00000244657, ENSG00000244668, ENSG00000244676, ENSG00000244682, ENSG00000244720, ENSG00000244743, ENSG00000244753, ENSG00000244879, ENSG00000245059, ENSG00000245112, ENSG00000245281, ENSG00000245322, ENSG00000245385, ENSG00000245468, ENSG00000245526, ENSG00000245552, ENSG00000245750, ENSG00000245768, ENSG00000245904, ENSG00000245910,
ENSG00000245970, ENSG00000246250, ENSG00000246263, ENSG00000246323, ENSG00000246334, ENSG00000246451, ENSG00000246560, ENSG00000246596, ENSG00000246889, ENSG00000246982, ENSG00000247311, ENSG00000247317, ENSG00000247324, ENSG00000247570, ENSG00000247699, ENSG00000247844, ENSG00000247872, ENSG00000247903, ENSG00000248015, ENSG00000248092, ENSG00000248101, ENSG00000248105, ENSG00000248121, ENSG00000248127, ENSG00000248128,
ENSG00000248138, ENSG00000248145, ENSG00000248161, ENSG00000248208, ENSG00000248216, ENSG00000248227, ENSG00000248275, ENSG00000248278, ENSG00000248286, ENSG00000248334, ENSG00000248350, ENSG00000248375, ENSG00000248394, ENSG00000248415, ENSG00000248423, ENSG00000248457, ENSG00000248461, ENSG00000248471, ENSG00000248515, ENSG00000248521, ENSG00000248531, ENSG00000248554, ENSG00000248569, ENSG00000248577, ENSG00000248587,
ENSG00000248668, ENSG00000248676, ENSG00000248696, ENSG00000248705, ENSG00000248772, ENSG00000248799, ENSG00000248807, ENSG00000248853, ENSG00000248861, ENSG00000248867, ENSG00000248884, ENSG00000248924, ENSG00000248925, ENSG00000248926, ENSG00000248955, ENSG00000248996, ENSG00000249020, ENSG00000249028, ENSG00000249057, ENSG00000249068, ENSG00000249072, ENSG00000249081, ENSG00000249085, ENSG00000249096, ENSG00000249098,
ENSG00000249112, ENSG00000249129, ENSG00000249206, ENSG00000249207, ENSG00000249209, ENSG00000249210, ENSG00000249212, ENSG00000249215, ENSG00000249216, ENSG00000249240, ENSG00000249249, ENSG00000249286, ENSG00000249287, ENSG00000249290, ENSG00000249302, ENSG00000249332, ENSG00000249333, ENSG00000249345, ENSG00000249359, ENSG00000249363, ENSG00000249372, ENSG00000249412, ENSG00000249485, ENSG00000249486, ENSG00000249494,
ENSG00000249514, ENSG00000249572, ENSG00000249593, ENSG00000249650, ENSG00000249673, ENSG00000249679, ENSG00000249740, ENSG00000249743, ENSG00000249746, ENSG00000249755, ENSG00000249773, ENSG00000249774, ENSG00000249786, ENSG00000249819, ENSG00000249820, ENSG00000249830, ENSG00000249843, ENSG00000249846, ENSG00000249863, ENSG00000249881, ENSG00000249888, ENSG00000249898, ENSG00000249960, ENSG00000249986, ENSG00000250030,
ENSG00000250031, ENSG00000250045, ENSG00000250049, ENSG00000250061, ENSG00000250076, ENSG00000250106, ENSG00000250115, ENSG00000250129, ENSG00000250140, ENSG00000250145, ENSG00000250156, ENSG00000250159, ENSG00000250162, ENSG00000250174, ENSG00000250182, ENSG00000250214, ENSG00000250222, ENSG00000250231, ENSG00000250247, ENSG00000250253, ENSG00000250264, ENSG00000250272, ENSG00000250282, ENSG00000250290, ENSG00000250299,
ENSG00000250325, ENSG00000250329, ENSG00000250331, ENSG00000250347, ENSG00000250362, ENSG00000250384, ENSG00000250441, ENSG00000250461, ENSG00000250472, ENSG00000250500, ENSG00000250508, ENSG00000250519, ENSG00000250522, ENSG00000250529, ENSG00000250536, ENSG00000250562, ENSG00000250568, ENSG00000250574, ENSG00000250576, ENSG00000250600, ENSG00000250602, ENSG00000250603, ENSG00000250629, ENSG00000250662, ENSG00000250667,
ENSG00000250677, ENSG00000250684, ENSG00000250698, ENSG00000250705, ENSG00000250728, ENSG00000250762, ENSG00000250770, ENSG00000250771, ENSG00000250848, ENSG00000250853, ENSG00000250869, ENSG00000250886, ENSG00000250890, ENSG00000250900, ENSG00000250906, ENSG00000250910, ENSG00000250938, ENSG00000250940, ENSG00000250956, ENSG00000250961, ENSG00000250962, ENSG00000250966, ENSG00000250973, ENSG00000251001, ENSG00000251003,
ENSG00000251015, ENSG00000251032, ENSG00000251050, ENSG00000251105, ENSG00000251112, ENSG00000251118, ENSG00000251131, ENSG00000251151, ENSG00000251161, ENSG00000251187, ENSG00000251188, ENSG00000251196, ENSG00000251204, ENSG00000251215, ENSG00000251234, ENSG00000251250, ENSG00000251276, ENSG00000251279, ENSG00000251288, ENSG00000251298, ENSG00000251301, ENSG00000251304, ENSG00000251317, ENSG00000251348, ENSG00000251363,
ENSG00000251366, ENSG00000251368, ENSG00000251396, ENSG00000251405, ENSG00000251435, ENSG00000251437, ENSG00000251439, ENSG00000251445, ENSG00000251461, ENSG00000251463, ENSG00000251467, ENSG00000251484, ENSG00000251485, ENSG00000251508, ENSG00000251521, ENSG00000251550, ENSG00000251552, ENSG00000251586, ENSG00000251614, ENSG00000251648, ENSG00000251670, ENSG00000251680, ENSG00000251682, ENSG00000251735, ENSG00000251775

Factor: SSRP1 (structure specific recognition protein 1)
